# toxic encephalopathy

Organism: Danio rerio
Source: Alliance of Genome Resources disease annotations
Evidence codes: IEA electronic annotation

A nervous system disease that results from exposure to neurotoxicants and is characterized by an altered mental status, memory loss, and visual problems.

Associated genes (46):
- igf1ra (insulin like growth factor 1a receptor): implicated via orthology, IEA based on IGF1R (Hsa)
- ephx1 (epoxide hydrolase 1, microsomal (xenobiotic)): implicated via orthology, IEA based on EPHX1 (Hsa)
- cyp1a (cytochrome P450, family 1, subfamily A): implicated via orthology, IEA based on CYP1A2 (Hsa)
- drd2b (dopamine receptor D2b): marker via orthology, IEA based on Drd2 (Rno)
- gsr (glutathione-disulfide reductase): marker via orthology, IEA based on Gsr (Rno)
- dbn1 (drebrin 1): marker via orthology, IEA based on Dbn1 (Rno)
- igf1rb (insulin like growth factor 1b receptor): implicated via orthology, IEA based on IGF1R (Hsa)
- cat (catalase): marker via orthology, IEA based on Cat (Rno)
- htr1ab (5-hydroxytryptamine receptor 1A b): implicated via orthology, IEA based on Htr1a (Rno)
- pdyn (prodynorphin): marker via orthology, IEA based on Pdyn (Rno)
- mtor (mechanistic target of rapamycin kinase): implicated via orthology, IEA based on Mtor (Rno)
- ep300a (EP300 lysine acetyltransferase a): marker via orthology, IEA based on Ep300 (Rno)
- ctsbb (cathepsin Bb): implicated via orthology, IEA based on Ctsb (Rno)
- rnf20 (ring finger protein 20, E3 ubiquitin protein ligase): marker via orthology, IEA based on RNF20 (Hsa)
- slc18a2 (solute carrier family 18 member 2): marker via orthology, IEA based on Slc18a2 (Rno)
- ddc (dopa decarboxylase): marker via orthology, IEA based on Ddc (Rno)
- gstm.2 (glutathione S-transferase mu tandem duplicate 2): implicated via orthology, IEA based on GSTM1 (Hsa)
- comta (catechol-O-methyltransferase a): implicated via orthology, IEA based on Comt (Rno)
- rela (RELA proto-oncogene, NF-kB subunit a): marker via orthology, IEA based on Rela (Rno)
- egr1 (early growth response 1): marker via orthology, IEA based on Egr1 (Rno)
- mfn2 (mitofusin 2): marker via orthology, IEA based on Mfn2 (Rno)
- maptb (microtubule-associated protein tau b): implicated via orthology, IEA based on Mapt (Rno)
- penkb (proenkephalin b): marker via orthology, IEA based on Penk (Rno)
- drd2a (dopamine receptor D2a): marker via orthology, IEA based on Drd2 (Rno)
- glula (glutamate-ammonia ligase (glutamine synthase) a): implicated via orthology, IEA based on Glul (Rno)
- gstp1.1 (glutathione S-transferase pi 1.1): implicated via orthology, IEA based on GSTP1 (Hsa)
- abcg2d (ATP binding cassette subfamily G member 2 (JR blood group)): implicated via orthology, IEA based on ABCG2 (Hsa)
- il16 (interleukin 16): marker via orthology, IEA based on Il16 (Rno)
- il10 (interleukin 10): implicated via orthology, IEA based on Il10 (Rno)
- gstp1.2 (glutathione S-transferase pi 1.2): implicated via orthology, IEA based on GSTP1 (Hsa)
- alad (aminolevulinate dehydratase): marker via orthology, IEA based on Alad (Rno)
- gstm.1 (glutathione S-transferase mu, tandem duplicate 1): implicated via orthology, IEA based on GSTM1 (Hsa)
- abat (4-aminobutyrate aminotransferase): implicated via orthology, IEA based on Abat (Rno)
- cdkn1a (cyclin dependent kinase inhibitor 1A): marker via orthology, IEA based on CDKN1A (Hsa)
- comtb (catechol-O-methyltransferase b): implicated via orthology, IEA based on Comt (Rno)
- rgs4 (regulator of G protein signaling 4): implicated via orthology, IEA based on Rgs4 (Rno)
- abcg2a (ATP-binding cassette, sub-family G (WHITE), member 2a): implicated via orthology, IEA based on ABCG2 (Hsa)
- gsk3ba (glycogen synthase kinase 3 beta, genome duplicate a): implicated via orthology, IEA based on Gsk3b (Rno)
- abcb4 (ATP binding cassette subfamily B member 4): implicated via orthology, IEA based on ABCB1 (Hsa)
- ep300b (EP300 lysine acetyltransferase b): marker via orthology, IEA based on Ep300 (Rno)
- glulb (glutamate-ammonia ligase (glutamine synthase) b): implicated via orthology, IEA based on Glul (Rno)
- ephx5 (epoxide hydrolase 5): implicated via orthology, IEA based on EPHX1 (Hsa)
- drd3 (dopamine receptor D3): implicated via orthology, IEA based on DRD3 (Hsa)
- sod2 (superoxide dismutase 2, mitochondrial): implicated via orthology, IEA based on SOD2 (Hsa)
- cacna1da (calcium voltage-gated channel subunit alpha1 Da): implicated via orthology, IEA based on Cacna1d (Rno)
- ctsba (cathepsin Ba): implicated via orthology, IEA based on Ctsb (Rno)

Further genes annotated to more specific terms (60):
- mecp2 (methyl CpG binding protein 2)
- slc25a12 (solute carrier family 25 member 12)
- ptena (phosphatase and tensin homolog A)
- setd7 (SET domain containing 7, histone lysine methyltransferase)
- c3a.4 (complement C3a, tandem duplicate 4)
- grin2ba (glutamate ionotropic receptor NMDA type subunit 2B a)
- pomca (proopiomelanocortin a)
- ank3b (ankyrin 3b)
- pomcb (proopiomelanocortin b)
- psmc6 (proteasome 26S subunit, ATPase 6)
- igf1 (insulin like growth factor 1)
- c3a.2 (complement C3a, tandem duplicate 2)
- psmb1 (proteasome 20S subunit beta 1)
- ptenb (phosphatase and tensin homolog B)
- ube3a (ubiquitin protein ligase E3A)
- dio3a (iodothyronine deiodinase 3a)
- dnmt1 (DNA methyltransferase 1)
- rhoaa (ras homolog gene family, member Aa)
- foxo4 (forkhead box O4)
- rhoca (ras homolog family member Ca)
- prl2 (prolactin 2)
- arhgef10 (Rho guanine nucleotide exchange factor 10)
- oxt (oxytocin)
- slc6a4a (solute carrier family 6 member 4a)
- mat2aa (methionine adenosyltransferase 2Aa)
- grm5b (glutamate metabotropic receptor 5b)
- htr2aa (5-hydroxytryptamine receptor 2Aa)
- tmcc1a (transmembrane and coiled-coil domain family 1a)
- rhoac (ras homolog gene family, member Ac)
- mtr (5-methyltetrahydrofolate-homocysteine methyltransferase)
- dnmt3bb.1 (DNA methyltransferase 3 beta, tandem duplicate b.1)
- pnocb (prepronociceptin b)
- tmcc2 (transmembrane and coiled-coil domain family 2)
- dio3b (iodothyronine deiodinase 3b)
- pnoca (prepronociceptin a)
- ank3a (ankyrin 3a)
- tmcc1b (transmembrane and coiled-coil domain family 1b)
- ehmt2 (euchromatic histone lysine methyltransferase 2)
- c3a.1 (complement C3a, tandem duplicate 1)
- ankk1 (ankyrin repeat and kinase domain containing 1)
- per2 (period circadian clock 2)
- igf2a (insulin like growth factor 2a)
- hsd11b2 (hydroxysteroid 11-beta dehydrogenase 2)
- tmcc3 (transmembrane and coiled-coil domain family 3)
- gabrb3 (gamma-aminobutyric acid type A receptor subunit beta3)
- rps6ka1 (ribosomal protein S6 kinase a, polypeptide 1)
- avp (arginine vasopressin)
- nr3c2 (nuclear receptor subfamily 3, group C, member 2)
- oprl1 (opiate receptor-like 1)
- htr2ab (5-hydroxytryptamine receptor 2Ab)
- rasgrf1 (Ras protein specific guanine nucleotide releasing factor 1)
- grin2bb (glutamate ionotropic receptor NMDA type subunit 2B b)
- igf2b (insulin like growth factor 2b)
- nr3c1 (nuclear receptor subfamily 3, group C, member 1 (glucocorticoid receptor))
- slc13a2 (solute carrier family 13 member 2)
- oprk1 (opioid receptor, kappa 1)
- mat2ab (methionine adenosyltransferase 2Ab)
- grm5a (glutamate metabotropic receptor 5a)
- rhocb (ras homolog family member Cb)
- rhoab (ras homolog gene family, member Ab)

Identifier: DOID:3602
Synonyms: nervous system poisoning; neurotoxic disorder; neurotoxic disorders; Neurotoxicity Syndrome; neurotoxicity syndromes; Neurotoxin Disease
Parent terms: is a syndrome; is a nervous system disease; is a Poisoning
Child terms with annotated genes: Alcohol-Induced Disorders, Nervous System (65)
